Organism: Xenopus tropicalis
Source: Alliance of Genome Resources disease annotations
Evidence codes: IEA electronic annotation

Associated genes (1):
- bnc1 (basonuclin zinc finger protein 1): implicated via orthology, IEA based on BNC1 (Hsa), Bnc1 (Mmu)

Disease: primary ovarian insufficiency 16
A primary ovarian insufficiency that is characterized by onset of amenorrhea early in the fourth decade of life, accompanied by elevated follicle-stimulating hormone levels and low estradiol levels and that has material basis in heterozygous mutation in the BNC1 gene on chromosome 15q25.
Identifier: DOID:0080873
Synonyms: genetic non-acquired premature ovarian failure; POF16; premature ovarian failure 16
Parent terms: is a autosomal dominant disease; is a primary ovarian insufficiency
